Color vision defect
Homo sapiens, DisGeNET, all sources

UMLS: C0009398
Class: Disease or Syndrome

Score 0.3 or more (5):
CNGA3, CNGB3, GNAT2, ATF6, PDE6H

Score 0.1 to 0.3 (76):
- OPA1 (OPA1 mitochondrial dynamin like GTPase)
- ABCA4 (ATP binding cassette subfamily A member 4)
- CFAP410 (cilia and flagella associated protein 410)
- CA4 (carbonic anhydrase 4)
- CACNA1F (calcium voltage-gated channel subunit alpha1 F)
- CRX (cone-rod homeobox)
- DCC (DCC netrin 1 receptor)
- TIMM8A (translocase of inner mitochondrial membrane 8A)
- DUSP6 (dual specificity phosphatase 6)
- FGF8 (fibroblast growth factor 8)
- FGFR1 (fibroblast growth factor receptor 1)
- OPN1MW (opsin 1, medium wave sensitive)
- GUCA1A (guanylate cyclase activator 1A)
- GUCY2D (guanylate cyclase 2D, retinal)
- IMPG1 (interphotoreceptor matrix proteoglycan 1)
- ANOS1 (anosmin 1)
- PRKN (parkin RBR E3 ubiquitin protein ligase)
- PCYT1A (phosphate cytidylyltransferase 1A, choline)
- PDE6C (phosphodiesterase 6C)
- PODXL (podocalyxin like)
- OPN1LW (opsin 1, long wave sensitive)
- PRPH2 (peripherin 2)
- RLBP1 (retinaldehyde binding protein 1)
- RPGR (retinitis pigmentosa GTPase regulator)
- SNCA (synuclein alpha)
- SOX10 (SRY-box transcription factor 10)
- ELOVL4 (ELOVL fatty acid elongase 4)
- TACR3 (tachykinin receptor 3)
- TULP1 (TUB like protein 1)
- UCHL1 (ubiquitin C-terminal hydrolase L1)
- BEST1 (bestrophin 1)
- OFD1 (OFD1 centriole and centriolar satellite protein)
- ADAM9 (ADAM metallopeptidase domain 9)
- HESX1 (HESX homeobox 1)
- FGF17 (fibroblast growth factor 17)
- PROM1 (prominin 1)
- UNC119 (unc-119 lipid binding chaperone)
- RAB28 (RAB28, member RAS oncogene family)
- HS6ST1 (heparan sulfate 6-O-sulfotransferase 1)
- DNAJC6 (DnaJ heat shock protein family (Hsp40) member C6)
- MFN2 (mitofusin 2)
- DNM1L (dynamin 1L)
- SEMA3A (semaphorin 3A)
- PARK7 (Parkinsonism associated deglycase)
- RIMS1 (regulating synaptic membrane exocytosis 1)
- TTLL5 (tubulin tyrosine ligase like 5)
- AIPL1 (AIP like 1 HSP90 co-chaperone)
- FLRT3 (fibronectin leucine rich transmembrane protein 3)
- NSMF (NMDA receptor synaptonuclear signaling and neuronal migration factor)
- CNNM4 (cyclin and CBS domain divalent metal cation transport mediator 4)
- HTRA2 (HtrA serine peptidase 2)
- IMPG2 (interphotoreceptor matrix proteoglycan 2)
- IL17RD (interleukin 17 receptor D)
- VPS13C (vacuolar protein sorting 13 homolog C)
- CHD7 (chromodomain helicase DNA binding protein 7)
- WDR11 (WD repeat domain 11)
- RPGRIP1 (RPGR interacting protein 1)
- PROK2 (prokineticin 2)
- SEMA4A (semaphorin 4A)
- NMNAT1 (nicotinamide nucleotide adenylyltransferase 1)
- PINK1 (PTEN induced kinase 1)
- SLC52A2 (solute carrier family 52 member 2)
- SPRY4 (sprouty RTK signaling antagonist 4)
- PITPNM3 (PITPNM family member 3)
- KISS1R (KISS1 receptor)
- RAX2 (retina and anterior neural fold homeobox 2)
- CDHR1 (cadherin related family member 1)
- CACNA2D4 (calcium voltage-gated channel auxiliary subunit alpha2delta 4)
- SLC52A3 (solute carrier family 52 member 3)
- LRRK2 (leucine rich repeat kinase 2)
- DRAM2 (DNA damage regulated autophagy modulator 2)
- PROKR2 (prokineticin receptor 2)
- CFAP418 (cilia and flagella associated protein 418)
- POC1B (POC1 centriolar protein B)
- CCDC141 (coiled-coil domain containing 141)
- FEZF1 (FEZ family zinc finger 1)

Score below 0.1, mostly text-mined (13):
OPN1SW CUX1 IK MYP1 NFKB2 OAS3 PMEL DYRK3 SART3 TPX2 SND1 AMN ASCC2
